# Papillary Microcarcinoma

Organism: Homo sapiens
Source: Harmonizome dataset DisGeNET Gene-Disease Associations
Set type: disease
Association: gene-disease associations curated from genetic association studies
Measurement: genetic association by data aggregation from genome-wide association and other genetic association studies

Genes (13):
- KRAS (KRas proto-oncogene, GTPase)
- TP53BP1 (tumor protein p53 binding protein 1)
- CEACAM3 (CEA cell adhesion molecule 3)
- CEACAM5 (CEA cell adhesion molecule 5)
- LGALS3 (galectin 3)
- PSG2 (pregnancy specific beta-1-glycoprotein 2)
- ISG15 (ISG15 ubiquitin like modifier)
- RET (ret proto-oncogene)
- CEACAM7 (CEA cell adhesion molecule 7)
- PTGS2 (prostaglandin-endoperoxide synthase 2)
- MUC1 (mucin 1, cell surface associated)
- ITCH (itchy E3 ubiquitin protein ligase)
- BRAF (B-Raf proto-oncogene, serine/threonine kinase)

Link: https://www.disgenet.org/browser/0/1/0/C1266051
